# L-citrulline catabolic process

Organism: Gallus gallus
Source: Gene Ontology annotations
Aspect: biological process
Evidence codes: IEA electronic annotation

The chemical reactions and pathways resulting in the breakdown of L-citrulline.

Genes annotated directly (1):
- ASS1 (argininosuccinate synthase 1): involved in, IEA

Identifier: GO:0019241
Synonyms: citrulline breakdown; citrulline catabolism; citrulline degradation
Parent terms: is a amino acid catabolic process; is a non-proteinogenic amino acid catabolic process
